TMEM205
Homo sapiens, Harmonizome dataset Pathway Commons Protein-Protein Interactions

transmembrane protein 205.  (NCBI Entrez Gene Database, 374882)

Link: http://www.ncbi.nlm.nih.gov/gene/374882
Set type: interacting protein
Association: protein-protein associations from low-throughput or high-throughput protein-protein interaction data
Measurement: association by data aggregation

Genes (304):
RPL21, PRKDC, RAB21, PPP2R1B, RAB6A, RPS4X, RPL5, UBC, STIP1, PCBP1, HSP90AA1, VAPA, ATP2A2, DNAJA4, ATP1B3, RANBP1, POLDIP2, AIFM1, TUBB, RAD23A, SDF4, DNAJA2, ACOT8, MLF2, ACTB,
ATXN2L, HSP90AB1, RAB7A, CHP1, RPLP2, TMEM33, FKBP8, ESYT2, RUVBL2, DNAJC7, TFRC, SDHA, PSMD2, IRAK1, ABHD12, UFL1, ASPH, RAB5C, HM13, EPRS1, ATXN10, HADHA, DHRS7B, VDAC2, STAT2,
ATP5PO, RPL17, NUP205, TAGLN2, CLTA, BAG2, ATP5PF, SLC25A1, PTRH2, ATP5MG, SLC25A3, RPL35, CCDC47, VAT1, UQCRC2, GID8, BCAP31, SKP1, CCT2, SMC4, NDUFA5, KRTCAP2, NUCLEOLIN, SLC25A4, RPL4,
TECR, TMX1, PABPC1, SYNGR1, TNPO2, XPO5, RPS28, RPS6, HACD3, YWHAZ, RPL19, PARP1, HNRNPD, NDUFA13, STAT3, PHGDH, FAM162A, ATP5MF, NDUFS3, XPO1, SEC22B, LRPPRC, SLC25A6, COX6C, IMMT,
RPL23, CYB5R3, PCBP2, PGRMC2, ALYREF, LAMP1, CANX, LMAN1, BAX, ATP5F1C, ATP5MK, GTF3C5, TIMM10, ELOB, OSBPL8, SLC25A18, AURKB, RAB10, HSPA6, CPT2, ATP5F1D, TUBB4A, RCN2, PCNA, SLC3A2,
SLC25A12, TMED10, PPP2R1A, TNS2, SLC16A1, RPS3A, NIPSNAP1, SLC25A10, PNKD, PSMD6, TUBB2A, RPL3, GIGYF1, RFT1, HNRNPDL, NDUFA8, SLC25A11, SLC37A4, STUB1, FANCI, STOML2, YWHAB, PGRMC1, EPHX1, RPL7,
C3, RPL29, ARCN1, DHCR7, CYB5B, FANCD2, M6PR, RPL27, RPN2, ZMPSTE24, EEF2, EIF2S1, TTC1, HNRNPM, RPL15, GCN1, ATP5PD, SSR3, CALM1, RPLP1, GNB3, COX17, EMD, HADHB, CCDC124,
IARS1, BZW1, COX5A, RPL6, PPP2CB, MARS1, CCT7, DPM1, TNPO3, LMAN2, MAD2L1, GTF3C3, MMS19, MAIP1, TMED2, ATP5F1A, NAP1L1, CHCHD6, CLPX, ATP5PB, ST13, AFG3L2, C1QBP, TMEM109, UBE2C,
YBX1, BSG, RPL23A, FAM186B, AUP1, DNAJA1, CCT5, XPOT, DNAJC11, SFXN1, ALG1, SPTLC1, MLLT11, RPL8, PCYOX1, POLR2H, CDIPT, SSR4, ARL8A, CCDC85C, PPP2R5C, LETM1, DAD1, SEC61B, ATP1A1,
ELOC, SACM1L, PPP6C, RUVBL1, PHB2, SEC61A1, IMPDH2, RBBP4, RPL13, IRS4, USP7, TOMM70, CEPT1, TUBB3, EIF4A1, TM9SF2, NOMO3, NDUFAF4, RPL12, VAMP3, VDAC1, LYPLAL1, SNRPF, SLC25A5, TRIM28,
RANBP9, RPL22, XRCC5, YWHAE, CHCHD3, MTA2, COXFA4, TIMM50, CLPP, ZNG1F, HNRNPK, UQCRC1, SRPRB, SLC25A13, RPS27, NDUFAF3, SV2A, HSD17B12, RAB11A, SCAMP3, SSR1, NDUFS7, KPNA2, SYNJ2BP, CLPB,
TUBB6, RAB14, RAB1B, PHB1, RPS14, SLC1A5, RPSA, RPL36, SERBP1, SCO2, TUBB4B, KPNB1, DHRS7, TOMM22, HSPBP1, RPL18, TXN, SRSF2, VIM, COX4I1, CSE1L, ERLIN2, ECPAS, RPL26, EEF1G,
TARS2, TIMM23, EEF1B2, RPN1
